positive regulation of Rho protein signal transduction (GO:0035025)
Drosophila melanogaster, FlyEnrichr library GO Biological Process 2018

Set type: genes annotated to a Gene Ontology biological process

Genes (17):
CG43102, RhoGAP1A, Pura, CG42674, PlexB, CG43658, CG15611, CG30456, Exn, CG2113, cyst, RhoGEF64C, CG3630, trio, RhoGEF4, CG30440, RhoGEF2
